GO term: regulation of T cell mediated cytotoxicity
Species: Mus musculus
Database: Gene Ontology annotations
Description: Any process that modulates the frequency, rate, or extent of T cell mediated cytotoxicity.
Identifier: GO:0001914
Synonyms: regulation of T cell mediated apoptosis; regulation of T cell mediated cell death; regulation of T cell mediated cell killing; regulation of T lymphocyte mediated cytotoxicity; regulation of T-cell mediated apoptosis; regulation of T-cell mediated cell death
Parent terms: is a regulation of leukocyte mediated cytotoxicity; is a regulation of T cell mediated immunity
Regulates: regulates T cell mediated cytotoxicity
Child terms with annotated genes: negative regulation of T cell mediated cytotoxicity (7); positive regulation of T cell mediated cytotoxicity (44); regulation of T cell mediated cytotoxicity directed against tumor cell target (3); regulation of cytotoxic T cell degranulation (2)
Aspect: biological process
Evidence codes: IEA electronic annotation; IGI genetic interaction; ISO sequence orthology

Genes annotated directly (2):
- Ager (advanced glycosylation end product-specific receptor): involved in, IEA; ISO
- Ripk3 (receptor-interacting serine-threonine kinase 3): involved in, IGI with Fadd PMID:21876153

Further genes annotated to more specific terms (50):
Azgp1, B2m, Cd1d1, Ceacam1, Cyrib, Fadd, H2-D1, H2-K1, H2-L, H2-M1, H2-M10.1, H2-M11, H2-M2, H2-M3, H2-M9, H2-Q10, H2-Q6, H2-Q7, H2-Q8, H2-Q9, H2-T23, H2-T24, H2-T3, H2-T5, H60b,
H60c, Hspa8, Il12a, Il12b, Il23a, Il7r, Klrd1, Mr1, Muc4, Nckap1l, Nectin2, P2rx7, Pnp, Ppp3cb, Ptprc, Pvr, Raet1a, Raet1b, Raet1c, Raet1d, Raet1e, Slc22a13, Stx7, Tap2, Xcl1
